Cell type: bundle sheath, leaf
Species: Oryza sativa
Database: Plant Cell Marker DataBase
Plant Ontology: PO:0006023
Tissue: leaf

Markers, experimental evidence (5):
- LOC_Os02g56310: PMID 15753102
- LOC_Os06g48810: PMID 22808069
- LOC4338416 (protein ACTIVITY OF BC1 COMPLEX KINASE 3, chloroplastic): PMID 25922483
- LOC_Os10g39440: PMID 20202129
- LOC4349501 (inactive poly [ADP-ribose] polymerase RCD1): PMID 30151833
